Organism: Homo sapiens
Source: TFLink, small-scale evidence

Targets (6):
- CRY1 (cryptochrome circadian regulator 1): chromatin immunoprecipitation assay, inferred by curator [GTRD, KEGG_via_DoRothEA, ReMap, TFe_via_DoRothEA, TRRUST]; PMID 29126285, 22458515, 27899662, 17660446, 27924024, 22750052 and 1 more
- PER1 (period circadian regulator 1): chromatin immunoprecipitation assay, inferred by curator [GTRD, KEGG_via_DoRothEA, ReMap, TFe_via_DoRothEA, TRRUST]; PMID 21479263, 17994337, 22458515, 29126285, 27899662, 17660446 and 3 more
- PER2 (period circadian regulator 2): chromatin immunoprecipitation assay, inferred by curator [GTRD, KEGG_via_DoRothEA, TFe_via_DoRothEA, TRRUST]; PMID 22458515, 27899662, 17660446, 27924024, 22750052, 29087512
- CRY2 (cryptochrome circadian regulator 2): chromatin immunoprecipitation assay, inferred by curator [GTRD, KEGG_via_DoRothEA, ReMap, TRRUST]; PMID 29126285, 27899662, 17660446, 27924024, 22750052, 29087512
- BHLHE40 (basic helix-loop-helix family member e40): chromatin immunoprecipitation assay, inferred by curator [GTRD, KEGG_via_DoRothEA, ReMap, TRRUST]; PMID 29126285, 19032342, 27899662, 27924024, 29087512
- PER3 (period circadian regulator 3): chromatin immunoprecipitation assay, inferred by curator [GTRD, KEGG_via_DoRothEA, ReMap, TRRUST]; PMID 29126285, 27899662, 27924024, 22750052, 29087512

Transcription factor: ARNTL (basic helix-loop-helix ARNT like 1)
